Organism: Homo sapiens
Source: Probes & Drugs

Targets (8):
- FAAH (fatty acid amide hydrolase): covalent
- ALDH2 (aldehyde dehydrogenase 2 family member): biochemical pActivity 5.82
- MGLL (monoglyceride lipase): covalent; biochemical pActivity 6.5
- ALDH1A1 (aldehyde dehydrogenase 1 family member A1): biochemical pActivity 7.3
- REP: biochemical pActivity 5.83
- ALDH3A2 (aldehyde dehydrogenase 3 family member A2): inhibitor
- PHGDH (phosphoglycerate dehydrogenase): biochemical pActivity 6.29
- FBP1 (fructose-bisphosphatase 1): covalent; biochemical pActivity 5.98

Compound: Dipentamethylenethiuram disulfide
